Charles Bonnet syndrome
Homo sapiens, Enrichr library Rare Diseases AutoRIF ARCHS4 Predictions

Set type: genes associated with a disease
Resource: https://amp.pharm.mssm.edu/geneshot/

Genes (200):
HPN, PAH, HSD17B6, GLYAT, F9, ACY1, HAO2, SERPINA10, C3P1, PRODH2, AFM, CYP2D6, IGFALS, PON1, TMPRSS6, EPHX2, TMEM82, ADH1C, CFHR5, F12, KLKB1, SERPINA4, GLYATL1, CYP1A2, A1BG,
MAT1A, HSD17B13, SEC16B, PCK2, CYP3A5, GPT, GNMT, SLC22A7, CPB2, MASP2, FMO5, AGXT2, CYP4A22, C9, GJB1, MTARC2, F13B, FGL1, ADH1A, NAT2, AKR1C4, ITIH4, GCGR, C8A, ACOT12,
CFHR2, CFHR1, CYP2C18, C4B, EHHADH, KNG1, ACOX2, CYP2B6, ADH4, ANGPTL3, SDS, HPR, HAO1, ACSM2B, C4BPB, FGA, G6PC1, SLC25A47, F7, BHMT2, CMBL, RGN, NR1H4, PLGLB2, C2,
DMGDH, ABCC6, SARDH, FCN2, APOC3, ACSM2A, MLXIPL, UGT1A3, APOH, CYP4A11, ALDH8A1, CYP2C8, CYP2J2, SLC27A5, ORM2, SLC10A1, RP4-608O15.3, AZGP1P1, ABCG8, RP11-35N6.6, ACSM5, ABCB11, FMO3, F11, HMGCS2,
UGT2B10, KHK, APCS, CYB5A, MBL2, FGB, ITIH1, SLC28A1, ALB, VTN, APOF, CYP2C19, SHMT1, A1CF, UGT1A1, TMEM176A, RAB17, SLC2A2, C6, FGG, ARG1, CFHR4, INHBC, APOC2, BAAT,
SERPINC1, CYP2C9, HGD, PBLD, ADH6, TDO2, HPD, UROC1, AGXT, CREB3L3, CYP8B1, GDF2, HGFAC, MST1, GLYCTK, F2, PON3, ALDH1L1, SLC22A1, NR1I2, PCK1, HPX, ABCG5, SAA4, BHMT,
HP, UGT2B4, SLCO1B1, AOX1, CFHR3, PTGR1, ALDH4A1, CPN2, APOC1, GYS2, PLG, CPN1, PIPOX, MTND4P20, C8B, RDH16, RP5-966M1.6, OIT3, SLC22A10, PROC, UGT2B7, C4A, OTC, CYP2E1, APOC4-APOC2,
HRG, DPYS, AADAC, ORM1, TFR2, CYP2A6, ABCB4, GCKR, ACMSD, C4BPA, ALDH6A1, SLC38A4, TMEM176B, LPA, PGLYRP2, UGT1A4, APOA5, REEP6, HNF4A, FTCD, UPB1, GC, SLC38A3, CYP4F2, ASPG
